Organism: Candida dubliniensis CD36
Source: Gene Ontology annotations
Aspect: molecular function
Evidence codes: IEA electronic annotation

Genes annotated directly (2):
- CD36_05660 (uncharacterized protein): enables, IEA
- CD36_54740: enables, IEA

GO term: 2-dehydropantoate 2-reductase activity
Catalysis of the reaction: (R)-pantoate + NADP+ = 2-dehydropantoate + H+ + NADPH.
Identifier: GO:0008677
Parent terms: is a oxidoreductase activity, acting on the CH-OH group of donors, NAD or NADP as acceptor
